# HCC2998

Organism: Homo sapiens
Source: Enrichr library NCI-60 Cancer Cell Lines
Set type: genes highly expressed in a cancer cell line relative to other lines
Resource: http://biogps.org/downloads/

Genes (335):
ECHDC2, NSMF, PCK2, ZNHIT2, B3GNT3, ADAP1, REG3A, CHM, ADIPOR2, SHANK2, TMEM80, ARG2, SLC35A3, GSDMB, TM4SF20, MCCC2, RAB14, RNF43, AFDN, MISP, UGT8, GALK2, KLK11, MYH4, ARSA,
ARSD, IFNGR1, ZNF593, OR2W1, CEP72, EPHA1, WDR59, LOC100287008, SKI, TM4SF4, SLC9A3, SLCO2B1, URGCP, MYH14, GPX2, PLXNB2, DNAJA3, PKP3, ST14, TTC22, WSB1, IRF7, AASDHPPT, CEACAM5, GNLY,
SLC35C1, ERP44, STK24, JAK3, AKR1C1, RCHY1, ARHGEF5, XRCC4, ZNF292, FUT6, PTER, INPP1, H2AX, CXCL11, SLC38A10, STX17, JUP, KCNK7, CRYBG2, AKR1C4, AKAP1, MON1B, TDRD12, ACY1, HNF4G,
HEPH, S100A14, DNPEP, KLF5, KLHL12, RASSF7, PRR15L, SPTLC2, AOC1, AGPAT2, PLBD1, LMO7, CBLC, MUC13, NR1H3, CALML4, PRSS8, PRRG2, GK3, DHRS1, DIAPH2-AS1, STAP2, ETNK1, SLC7A1, TGFBRAP1,
FAR2, DDX28, PAFAH2, WASL, ATP2C2, PPP1R26, MDH2, YY1, LSR, PLEKHG3, GPA33, ELMO3, GK, NDNF, FBXO42, SH3YL1, ALDH2, TRIM15, KLK1, BCL2L14, EPRS1, AKR1C2, TMEM106B, AKR1C3, P4HTM,
STX3, FUT2, EHF, LFNG, KCNQ1, AKAP3, CCDC51, DGAT1, DCAF10, BTRC, OSBP, ACOT13, DNAJB9, PIP5K1B, LGALS9, GFPT1, CADPS, SACK1E, PAPOLG, ATP11A, FUT3, TRIM31, PLEKHB2, GOSR1, MED18,
BCR, IGKV1-5, UBE2K, BDH1, GUCY2C, PLA2G2E, ESRP1, CYP3A5, SLC7A11, WDFY3, SLC44A4, ARHGEF12, UBE2G2, CAPN10, RAB11FIP1, ITPKC, CDH17, THRA, PUDP, HDHD3, FHIT, DDC, KAT8, NUDC, DGKQ,
RTEL1, LTBR, FAM234B, BCKDHB, VAV2, PNPLA4, KBTBD2, NAT1, MIR9-1HG, SSTR2, ERMAP, PTBP3, CASP5, CYB5B, ATP10B, ZNF783, C19orf73, RAD50, LRRC8B, EPCAM, CERS6, ANXA13, SLC3A2, AXIN1, RBCK1,
MYO1A, COG5, RNF103, FAM131B, APRT, PSORS1C2, LRRC1, CLCN3, DPEP1, KRCC1, GNAT1, ANKZF1, ABHD2, WDR44, OVOL1, NUP58, KCTD13, SERPINB8, TUBAL3, TOM1, TSPO, TRABD, SLC6A6, ZCCHC14, PPP1R10,
EPS8L1, YTHDC2, CTAGE9, CTDP1, EPS8L3, TNFSF15, LAD1, ANKRD13C-DT, TTC38, CDX2, XK, TSPAN8, ISG20, ZFR, KLHDC10, CTH, CES1, ACAA2, ERBB2, ANKRD11, YOD1, DNAJC3, MAPK13, S100P, SLC6A20,
NUDT7, ADORA3, GPR35, PIGO, MOB4, TST, ABHD11, ULBP2, CUX1, GALE, IRF9, CLDN15, FNDC3A, GALNT8, LCN2, RPP25, OSBPL7, LLGL2, MST1R, RAB6A, CDX1, STK11, CTBP2, GPD1, ASCL2,
PTPRH, TLK1, ATG10, AP1AR, DSC2, SH3BP2, ENTPD6, TAFAZZIN, PDCD2, ZC2HC1C, CLDN3, MRPS31, AHCYL2, ATP9B, CABYR, NOS3, MINK1, MRPL57, AQP6, DOCK6, INPP5J, IFI27, ARHGEF16, CLDN7, GMDS,
LGALS4, KLF13, DSG2, DNM2, TRPM4, ZXDC, NEK3, AVL9, GCNT3, ING1, CERT1, ME1, VPS26C, UBE2D4, KLK10, TFDP1, BAIAP2L2, SEPHS2, NUP98, TMC7, MAPK8, ABLIM1, TRAPPC2L, SIL1, MOCOS,
DCAF11, TES, TNFSF13, STK38, ARHGDIG, CLDN4, MSX2, RAB25, DHX58, JOSD1
